Organism: Homo sapiens
Source: Alliance of Genome Resources disease annotations
Evidence codes: IAGP association of genotype and phenotype; IDA direct assay; IEA electronic annotation; IEP expression pattern

Associated genes (88):
- GSTP1 (glutathione S-transferase pi 1): implicated, IAGP PMID:15738600; IAGP PMID:10666194
- ABCC2 (ATP binding cassette subfamily C member 2): implicated, IAGP PMID:24404132; IAGP PMID:25007187
- IKZF1 (IKAROS family zinc finger 1): implicated, IAGP PMID:24786325
- DBP (D-box binding PAR bZIP transcription factor): implicated via orthology, IEA based on ces-2 (Cel)
- FAS (Fas cell surface death receptor): marker, IEP PMID:10500800; IEP PMID:9711907
- MYC (MYC proto-oncogene, bHLH transcription factor): marker, IEP PMID:25784651
- SNRPE (small nuclear ribonucleoprotein polypeptide E): marker, IEP PMID:23915977
- HDAC2 (histone deacetylase 2): marker, IEP PMID:23948281
- CYP2D6 (cytochrome P450 family 2 subfamily D member 6 (gene/pseudogene)): implicated, IAGP PMID:11037802; IAGP PMID:19593802
- PTEN (phosphatase and tensin homolog): implicated via orthology, IEA based on Pten (Mmu)
- ABCG2 (ATP binding cassette subfamily G member 2 (JR blood group)): marker, IEP PMID:12100141; IEP PMID:15521915
- DNMT3A (DNA methyltransferase 3 alpha): implicated, IAGP PMID:25242092
- TCN2 (transcobalamin 2): marker, IEP PMID:8754152
- CCND1 (cyclin D1): marker, IEP PMID:22391157
- CSF3 (colony stimulating factor 3): implicated, IDA PMID:9250830
- H1-2 (H1.2 linker histone, cluster member): implicated, IAGP PMID:19806355
- CFB (complement factor B): implicated, IAGP PMID:6958349
- EZH2 (enhancer of zeste 2 polycomb repressive complex 2 subunit): implicated via orthology, IEA based on Ezh2 (Mmu)
- DPYD (dihydropyrimidine dehydrogenase): implicated, IAGP PMID:26846104
- CYBA (cytochrome b-245 alpha chain): marker, IEP PMID:19222940
- HLA-DQB1 (major histocompatibility complex, class II, DQ beta 1): implicated, IAGP PMID:22434102; IAGP PMID:9744491
- KDM3B (lysine demethylase 3B): marker, IEP PMID:22615488
- TEF (TEF transcription factor, PAR bZIP family member): implicated via orthology, IEA based on ces-2 (Cel)
- KMT2A (lysine methyltransferase 2A): implicated via orthology, IEA based on Kmt2a (Mmu)
- HLF (HLF transcription factor, PAR bZIP family member): implicated via orthology, IEA based on ces-2 (Cel)
- MEIS3P2 (Meis homeobox 3 pseudogene 2): implicated via orthology, IEA based on CUP9 (Sce)
- IRF4 (interferon regulatory factor 4): implicated, IAGP PMID:19897031
- HLA-DQA1 (major histocompatibility complex, class II, DQ alpha 1): implicated, IAGP PMID:9744491
- TERT (telomerase reverse transcriptase): marker, IEP PMID:15621763 | implicated, IAGP PMID:23066086
- TGIF2LX (TGFB induced factor homeobox 2 like X-linked): implicated via orthology, IEA based on CUP9 (Sce)
- NRAS (NRAS proto-oncogene, GTPase): implicated, IAGP PMID:25204082
- MTRR (5-methyltetrahydrofolate-homocysteine methyltransferase reductase): implicated, IAGP PMID:17136115; IAGP PMID:23940529
- ABCB1 (ATP binding cassette subfamily B member 1): implicated, IAGP PMID:22674224
- DHFR (dihydrofolate reductase): implicated, IAGP PMID:19861437; IAGP PMID:22969948 | marker, IEP PMID:12972803; IEP PMID:9226157
- BCL2 (BCL2 apoptosis regulator): marker, IEP PMID:25982455
- PON1 (paraoxonase 1): implicated, IAGP PMID:22976839
- ENG (endoglin): marker, IEP PMID:17572488
- MTR (5-methyltetrahydrofolate-homocysteine methyltransferase): implicated, IAGP PMID:21618417; IAGP PMID:26605150; IAGP PMID:15159311
- MEFV (MEFV innate immunity regulator, pyrin): implicated, IAGP PMID:22942567
- GFI1B (growth factor independent 1B transcriptional repressor): marker, IEP PMID:19360458
- HK1 (hexokinase 1): implicated, IDA PMID:21921332
- LMO2 (LIM domain only 2): implicated via orthology, IEA based on Lmo2 (Mmu)
- GSTM1 (glutathione S-transferase mu 1): implicated, IAGP PMID:14607752; IAGP PMID:15738600; IAGP PMID:10666194
- CD46 (CD46 molecule): marker, IEP PMID:16353080
- CAST (calpastatin): marker, IEP PMID:11264179
- KDM2B (lysine demethylase 2B): marker, IEP PMID:21310926
- ITPA (inosine triphosphatase): implicated, IAGP PMID:22009189
- F3 (coagulation factor III, tissue factor): marker, IEP PMID:8429686
- ERCC2 (ERCC excision repair 2, TFIIH core complex helicase subunit): implicated, IAGP PMID:21987080
- DNTT (DNA nucleotidylexotransferase): marker, IEP PMID:7020399
- GPX1 (glutathione peroxidase 1): implicated, IDA PMID:17317918; IDA PMID:24698347
- NAT2 (N-acetyltransferase 2): implicated, IAGP PMID:21888617; IAGP PMID:25804798
- CD79B (CD79b molecule): marker, IEP PMID:21487112
- KDM6A (lysine demethylase 6A): implicated, IAGP PMID:22377896
- XRCC1 (X-ray repair cross complementing 1): implicated, IAGP PMID:19101034; IAGP PMID:21983886
- GSR (glutathione-disulfide reductase): marker, IEP PMID:24191316
- AICDA (activation induced cytidine deaminase): marker, IEP PMID:19759560
- PRAME (PRAME nuclear receptor transcriptional regulator): marker, IEP PMID:27275197
- HDAC1 (histone deacetylase 1): marker, IEP PMID:23948281
- KRAS (KRas proto-oncogene, GTPase): implicated, IAGP PMID:17910045; IAGP PMID:25917266
- CD86 (CD86 molecule): marker, IEP PMID:24283754
- GH1 (growth hormone 1): implicated, IDA PMID:2494952
- CREBBP (CREB binding lysine acetyltransferase): implicated, IAGP PMID:25917266
- FGA (fibrinogen alpha chain): marker, IEP PMID:25317080
- HDAC4 (histone deacetylase 4): marker, IEP PMID:23948281
- ABO (ABO, alpha 1-3-N-acetylgalactosaminyltransferase and alpha 1-3-galactosyltransferase): implicated, IAGP PMID:17065136
- TGIF2 (TGFB induced factor homeobox 2): implicated via orthology, IEA based on CUP9 (Sce)
- CYP2B6 (cytochrome P450 family 2 subfamily B member 6): implicated, IAGP PMID:19144407
- NQO1 (NAD(P)H quinone dehydrogenase 1): implicated, IAGP PMID:11774269; IAGP PMID:18444911
- NOTCH3 (notch receptor 3): implicated via orthology, IEA based on Notch3 (Mmu)
- ERCC1 (ERCC excision repair 1, endonuclease non-catalytic subunit): implicated, IAGP PMID:16723154; IAGP PMID:16435384
- IL10 (interleukin 10): marker, IEP PMID:21653647; IEP PMID:15860861
- TM9SF2 (transmembrane 9 superfamily member 2): marker, IEP PMID:12730115
- HFE (homeostatic iron regulator): implicated, IAGP PMID:10627122; IAGP PMID:17107905
- GPI (glucose-6-phosphate isomerase): marker, IEP PMID:6589021
- TYMS (thymidylate synthetase): implicated, IAGP PMID:25007187
- NOS3 (nitric oxide synthase 3): implicated, IAGP PMID:20510681; IAGP PMID:23922896
- CDKN2A (cyclin dependent kinase inhibitor 2A): implicated, IAGP PMID:26104880; IAGP PMID:10090949 | marker, IEP PMID:25675863
- TPMT (thiopurine S-methyltransferase): implicated, IAGP PMID:17164697; IAGP PMID:22009189
- MTHFR (methylenetetrahydrofolate reductase): implicated, IAGP PMID:21644011; IAGP PMID:19923983
- CYP1A1 (cytochrome P450 family 1 subfamily A member 1): implicated, IAGP PMID:22964275; IAGP PMID:23725389
- EPHX1 (epoxide hydrolase 1): implicated, IAGP PMID:19593802; IAGP PMID:21983886; IAGP PMID:22930568
- IFNG (interferon gamma): implicated, IAGP PMID:21067287
- BCL2L1 (BCL2 like 1): marker, IEP PMID:19020783 | implicated, IDA PMID:12469194
- CYP3A5 (cytochrome P450 family 3 subfamily A member 5): marker, IEP PMID:19650988 | implicated, IAGP PMID:22215203
- GSTT1 (glutathione S-transferase theta 1): implicated, IAGP PMID:10666194; IAGP PMID:14607752
- TTC12 (tetratricopeptide repeat domain 12): implicated, IDA PMID:17657212
- CSPG4 (chondroitin sulfate proteoglycan 4): marker, IEP PMID:8562939

Associated genes: implicated, IAGP (9):
BCR, BAX, NUP214, PAX5, TAL1, NBN, GNB1, FLT3, TAL2

Shown not to apply (13):
- CDKN2A : not implicated, IAGP PMID:9204978
- CYP1A1 : not implicated, IAGP PMID:16676594
- DPYD : not implicated, IAGP PMID:26846104
- EPHX1 : not implicated, IAGP PMID:21983886; IAGP PMID:22200898
- ERCC2 : not implicated, IAGP PMID:19101034
- GSTM1 : not implicated, IAGP PMID:12827651
- GSTP1 : not implicated, IAGP PMID:23979883
- HFE : not implicated, IAGP PMID:10627122
- ITPA : not implicated, IAGP PMID:22009189
- MTR : not implicated, IAGP PMID:22453148
- NAT2 : not implicated, IAGP PMID:22215203
- TPMT : not implicated, IAGP PMID:22009189; IAGP PMID:24499706
- XRCC1 : not implicated, IAGP PMID:19101034

Further genes annotated to more specific terms (56):
F13A1, PDGFRA, NOTCH1, IL1RN, THBD, RPL10, CD163, IL6, RPL5, PECAM1, IL1A, BRD2, CD80, NUP98, MYB, JAK1, ABL1, RPL10L, TNF, TLX1, CD274, CXCR4, TCL1A, PHF6, TES,
APOE, FOXP3, CTCF, TNFSF13, CD40, AKR1C3, DKC1, CBL, IL1B, TP53, DNMT3B, BTK, TNFRSF10A, CD40LG, CD68, JAK3, MS4A1, CCDC50, STAT5A, CTLA4, LYL1, HMGA1, CARD11, ICAM1, BCL11A,
GNAS, ZEB2, CNTN2, TFPI, RPL11, IL5

Disease: acute lymphoblastic leukemia
A acute leukemia that is characterized by over production of lymphoblasts.
Identifier: DOID:9952
Synonyms: acute lymphoblastic leukaemia; acute lymphoblastic leukemia, adult; acute lymphoblastic leukemia, L1; acute lymphoblastic leukemia, L2; acute lymphoblastic leukemia, Philadelphia-positive; acute lymphocytic leukaemia
Parent terms: is a acute leukemia
Child terms with annotated genes: childhood acute lymphocytic leukemia (2); B-cell acute lymphoblastic leukemia (48); T-cell acute lymphoblastic leukemia (35); adult acute lymphocytic leukemia (2)
